# myocyte

Organism: Homo sapiens
Source: Harmonizome dataset GeneRIF Biological Term Annotations
Set type: biological term
Association: gene-biological term associations from literature-supported statements describing functions of genes
Measurement: association by literature curation

Genes (62):
- SUV39H1 (SUV39H1 histone lysine methyltransferase)
- NKX2-5 (NK2 homeobox 5)
- ADIPOR2 (adiponectin receptor 2)
- MAPK14 (mitogen-activated protein kinase 14)
- TGFB2 (transforming growth factor beta 2)
- PDLIM3 (PDZ and LIM domain 3)
- UCN (urocortin)
- MEF2C (myocyte enhancer factor 2C)
- PPARD (peroxisome proliferator activated receptor delta)
- NRG1 (neuregulin 1)
- TNNI3 (troponin I3, cardiac type)
- HSPE1 (heat shock protein family E (Hsp10) member 1)
- NFKB1 (nuclear factor kappa B subunit 1)
- STAT1 (signal transducer and activator of transcription 1)
- MAPK1 (mitogen-activated protein kinase 1)
- SLC2A4 (solute carrier family 2 member 4)
- TLN1 (talin 1)
- BCO1 (beta-carotene oxygenase 1)
- CAV1 (caveolin 1)
- MYEF2 (myelin expression factor 2)
- TGFB3 (transforming growth factor beta 3)
- S100B (S100 calcium binding protein B)
- ABRA (actin binding Rho activating protein)
- TLN2 (talin 2)
- CASP3 (caspase 3)
- CBL (Cbl proto-oncogene)
- IRF1 (interferon regulatory factor 1)
- MAPK3 (mitogen-activated protein kinase 3)
- TBX5 (T-box transcription factor 5)
- VCL (vinculin)
- MEF2A (myocyte enhancer factor 2A)
- CDH13 (cadherin 13)
- AKT1 (AKT serine/threonine kinase 1)
- MYLK3 (myosin light chain kinase 3)
- BCL2 (BCL2 apoptosis regulator)
- TGFB1 (transforming growth factor beta 1)
- ADRB1 (adrenoceptor beta 1)
- ADIPOR1 (adiponectin receptor 1)
- CTNNB1 (catenin beta 1)
- NOS3 (nitric oxide synthase 3)
- MEF2D (myocyte enhancer factor 2D)
- MEF2B (myocyte enhancer factor 2B)
- TP53 (tumor protein p53)
- KCNH2 (potassium voltage-gated channel subfamily H member 2)
- PPARA (peroxisome proliferator activated receptor alpha)
- MYOG (myogenin)
- ANGPT1 (angiopoietin 1)
- HSPD1 (heat shock protein family D (Hsp60) member 1)
- HRAS (HRas proto-oncogene, GTPase)
- MCL1 (MCL1 apoptosis regulator, BCL2 family member)
- MYOZ1 (myozenin 1)
- IGF1R (insulin like growth factor 1 receptor)
- AGER (advanced glycosylation end-product specific receptor)
- GATA4 (GATA binding protein 4)
- ATM (ATM serine/threonine kinase)
- ADM (adrenomedullin)
- CREBBP (CREB binding lysine acetyltransferase)
- PDGFRB (platelet derived growth factor receptor beta)
- TTN (titin)
- PPARG (peroxisome proliferator activated receptor gamma)
- STK11 (serine/threonine kinase 11)
- MAPK8 (mitogen-activated protein kinase 8)
